Organism: Homo sapiens
Source: miEAA, NPInter mature

microRNAs (56):
- hsa-miR-1-3p
- hsa-miR-1179
- hsa-miR-1248
- hsa-miR-128-3p
- hsa-miR-141-3p
- hsa-miR-200b-3p
- hsa-miR-200c-3p
- hsa-miR-206
- hsa-miR-216a-3p
- hsa-miR-222-3p
- hsa-miR-223-3p
- hsa-miR-300
- hsa-miR-3065-3p
- hsa-miR-30a-3p
- hsa-miR-30e-3p
- hsa-miR-3119
- hsa-miR-3123
- hsa-miR-3144-3p
- hsa-miR-3154
- hsa-miR-3163
- hsa-miR-3179
- hsa-miR-323a-3p
- hsa-miR-326
- hsa-miR-330-3p
- hsa-miR-33a-3p
- hsa-miR-3681-3p
- hsa-miR-374a-3p
- hsa-miR-374b-3p
- hsa-miR-376c-3p
- hsa-miR-377-3p
- hsa-miR-379-3p
- hsa-miR-381-3p
- hsa-miR-411-3p
- hsa-miR-4276
- hsa-miR-4282
- hsa-miR-429
- hsa-miR-452-3p
- hsa-miR-466
- hsa-miR-513a-3p
- hsa-miR-513b-5p
- hsa-miR-524-3p
- hsa-miR-526b-3p
- hsa-miR-548a-3p
- hsa-miR-548c-3p
- hsa-miR-548e-3p
- hsa-miR-548f-3p
- hsa-miR-548g-3p
- hsa-miR-548x-3p
- hsa-miR-551b-3p
- hsa-miR-556-3p
- hsa-miR-578
- hsa-miR-613
- hsa-miR-643
- hsa-miR-664a-3p
- hsa-miR-875-3p
- hsa-miR-934

microRNA set: TMX1
